Compound: busulfan
Species: Homo sapiens
Database: DSigDB
Evidence: approved drug, ChEMBL activity

Targets (5):
- CYP1A2 (cytochrome P450 family 1 subfamily A member 2)
- CYP2C19 (cytochrome P450 family 2 subfamily C member 19)
- CYP2C9 (cytochrome P450 family 2 subfamily C member 9)
- CYP2D6 (cytochrome P450 family 2 subfamily D member 6 (gene/pseudogene))
- CYP3A4 (cytochrome P450 family 3 subfamily A member 4)
